Organism: Homo sapiens
Source: Probes & Drugs

Targets (36):
- CYP3A4 (cytochrome P450 family 3 subfamily A member 4): biochemical pActivity 4.9
- ALOX15 (arachidonate 15-lipoxygenase): biochemical pActivity 5.0
- HSD17B10 (hydroxysteroid 17-beta dehydrogenase 10): biochemical pActivity 4.75
- LMNA (lamin A/C): biochemical pActivity 4.95
- CASP7 (caspase 7): biochemical pActivity 5.25
- CA9 (carbonic anhydrase 9): biochemical pActivity 7.44
- CA12 (carbonic anhydrase 12): biochemical pActivity 8.03
- PPO4: biochemical pActivity 5.37
- XDH (xanthine dehydrogenase): biochemical pActivity 5.09
- FFP: biochemical pActivity 4.35
- CASP1 (caspase 1): biochemical pActivity 5.15
- SRTA: biochemical pActivity 4.44
- KDM5B (lysine demethylase 5B): biochemical pActivity 5.34
- PTGS1 (prostaglandin-endoperoxide synthase 1): biochemical pActivity 4.24
- MAPT (microtubule associated protein tau): biochemical pActivity 4.65
- BACE1 (beta-secretase 1): biochemical pActivity 5.12
- KDM4E (lysine demethylase 4E): biochemical pActivity 4.55
- LEF: biochemical pActivity 4.9
- CYP2A6 (cytochrome P450 family 2 subfamily A member 6): inhibitor; biochemical pActivity 6.41
- GAA (alpha glucosidase): biochemical pActivity 4.82
- SORD (sorbitol dehydrogenase): biochemical pActivity 4.08
- ALDH1A1 (aldehyde dehydrogenase 1 family member A1): biochemical pActivity 4.75
- FBXO3 (F-box protein 3): biochemical pActivity 4.8
- HIF1A (hypoxia inducible factor 1 subunit alpha): biochemical pActivity 5.0
- PPO3: biochemical pActivity 5.37
- PPO1: biochemical pActivity 5.37
- CYP1A2 (cytochrome P450 family 1 subfamily A member 2): biochemical pActivity 4.8
- MCL1 (MCL1 apoptosis regulator, BCL2 family member): biochemical pActivity 5.44
- PPO2: biochemical pActivity 5.37
- GLA (galactosidase alpha): biochemical pActivity 4.75
- BCHE (butyrylcholinesterase): biochemical pActivity 5.06
- SMN1 (survival of motor neuron 1, telomeric): biochemical pActivity 4.95
- ACHE (acetylcholinesterase (Yt blood group)): biochemical pActivity 5.21
- ERAP1 (endoplasmic reticulum aminopeptidase 1): biochemical pActivity 5.01
- AKR1B1 (aldo-keto reductase family 1 member B): biochemical pActivity 4.17
- HPGD (15-hydroxyprostaglandin dehydrogenase): biochemical pActivity 4.55

Compound: ESCULETIN
